C22orf31 (Homo sapiens): relations recorded in MSigDB transcription factor motif sets

C22orf31 has its expression controlled by ATF3; CEBPA; GATA1; HAND1; JUN; LEF1; LMO2; MYOD1; NFIL3; NR1H4; NR3C1; TCF3; TEAD1; VSX1.